GOBP_CALCIUM_MEDIATED_SIGNALING
Homo sapiens, MSigDB 2026.2.Hs, GO biological process

calcium-mediated signaling

Exact source: GO:0019722

Members (219):
ACKR2, ACKR3, ACKR4, ACTN3, ADGRB2, AGTR1, AKAP5, AKAP6, ANK2, APP, ASPH, ATP1A2, ATP1B1, ATP2A2, ATP2B4, AVPR1A, BNIP1, BST1, BTK, C10orf71, C3AR1, CACNA1C, CALCR, CALM1, CALM2,
CALM3, CALML3, CAMK2D, CAMKK2, CAMTA1, CASQ1, CASQ2, CCL20, CCL3, CCL4, CCR1, CCR10, CCR2, CCR3, CCR4, CCR5, CCR6, CCR7, CCR8, CCR9, CCRL2, CD22, CDH13, CHERP, CHP1,
CHP2, CHRM3, CIB1, CLEC7A, CLIC2, CMKLR1, CX3CR1, CXCL8, CXCR1, CXCR2, CXCR3, CXCR4, CXCR5, CXCR6, DEFB1, DMD, DMPK, DYRK2, EDN1, EDN2, EDNRB, EFHB, EIF2AK3, FCGR3A, FHL2,
FKBP1A, FKBP1B, FKBP1C, FPR2, GBP1, GNA15, GPR62, GRIA1, GRIA3, GRIK1, GRIK2, GRIK3, GRIN1, GRIN2A, GRIN2B, GRIN2D, GRM5, GSK3B, GSTM2, GSTO1, HAP1, HINT1, HOMER2, HOMER3, HPCA,
HRC, HTR2B, HTT, IAPP, IGF1, INPP5A, IRGM, ITPR1, ITPR2, ITPR3, JPH1, JPH2, JPH3, JPH4, JPT2, KSR2, LACRT, LAT, LAT2, LMCD1, LRRK2, MAPT, MCOLN1, MCOLN2, MCOLN3,
MCTP1, MCTP2, MCU, MIR1-1, MIR133A1, MYH7B, MYOZ1, MYOZ2, NCALD, NEUROD2, NFAM1, NFAT5, NFATC1, NFATC2, NFATC3, NFATC4, NMUR1, NMUR2, NOS1, NR5A1, NR5A2, NUDT4, OPRL1, ORAI1, P2RX1,
P2RX2, P2RX3, P2RX4, P2RX5, P2RX7, P2RY11, P2RY12, PCP4, PDGFRA, PDGFRB, PDPK1, PKD2, PLA2G4B, PLCE1, PLCG1, PLCG2, PLEK, POMC, PPP1R9A, PPP1R9B, PPP3CA, PPP3CB, PPP3CC, PPP3R1, PPP3R2,
PRKAA1, PRKACA, PRKD1, PRNP, PTBP1, PTGDR2, PTPRC, PTPRJ, RAMP3, RCAN1, RCAN2, RCAN3, RGN, RIT2, RYR1, RYR2, RYR3, SAMD14, SELE, SELENOK, SLA2, SLC24A4, SLC8A1, SLC8A2, SLC9A1,
SPHK1, SPPL3, TMBIM4, TNF, TNFSF11, TNNI3, TPCN1, TPCN2, TRAT1, TRDN, TREM2, TREML1, TRPA1, TRPM2, TRPM4, TRPM8, TRPV1, TSPAN18, XCR1
